# HT55

Organism: Homo sapiens
Source: Harmonizome dataset COSMIC Cell Line Gene Mutation Profiles
Set type: cell line
Association: gene-cell line associations by mutation of gene in cell line
Measurement: gene mutation by data aggregation

Genes (1371):
A2ML1, ABCA1, ABCA13, ABCA3, ABCA5, ABCA6, ABCB1, ABCB4, ABCB6, ABCB7, ABCC1, ABCC5, ABCG4, ACAN, ACOX3, ACOXL, ACSBG1, ACSL5, ACSS2, ACSS3, ACTR2, ACVRL1, ADAM21, ADAM7, ADAMDEC1,
ADAMTS1, ADAMTS13, ADAMTS18, ADCY5, ADCY8, ADCYAP1R1, ADD2, ADGRB3, ADGRG4, ADGRG5, ADGRG7, ADGRV1, ADRA2B, ADRA2C, ADRB2, AGAP3, AGBL2, AGK, AGT, AGTPBP1, AHCTF1, AHDC1, AHNAK, AIRE, AK8,
AKAP13, AKAP9, AKNA, AKR1B10, AKR1B15, AKR1D1, ALCAM, ALDH16A1, ALDH3B2, ALDH9A1, ALDOA, ALDOB, ALG10, ALK, ALX1, AMER3, AMHR2, AMPD3, ANAPC5, ANGPT1, ANGPTL3, ANGPTL7, ANKLE2, ANKRD18B, ANKRD46,
ANKRD50, ANKS1B, ANO3, ANP32CP, AP1G1, APC, APOB, APOBEC3D, APOBEC3G, APOL6, AQP7, ARAP3, ARHGAP20, ARHGAP21, ARHGAP30, ARHGAP31, ARHGAP4, ARHGAP40, ARHGAP45, ARHGAP9, ARHGEF10, ARHGEF17, ARHGEF19, ARHGEF40, ARHGEF6,
ARID3B, ARL14, ARPC3, ARR3, ASB15, ASCC3, ASIC4, ASPA, ASPM, ASTL, ASXL1, ATAD2B, ATG4B, ATG7, ATIC, ATP12A, ATP13A2, ATP1A1, ATP2B2, ATP5ME, ATP7A, ATP8B4, ATPAF1, ATRX, ATXN2L,
ATXN3, AURKA, AVPR1B, AXIN2, AZU1, BAX, BBS7, BCKDHB, BCL6, BCL7C, BCOR, BCR, BECN1, BEND4, BEST2, BEX5, BFSP2, BHMT, BHMT2, BOC, BOD1L1, BPIFB2, BRAF, BRCA1, BRD3,
BRD8, BRSK2, BSN, BTBD7, BTD, BTNL2, BUB1, C2CD5, C9, CA5A, CA9, CACNA1A, CACNA1E, CACNA1G, CACNA1S, CACNA2D4, CACNB1, CACNB4, CALML6, CAMK2G, CAMKV, CAMSAP2, CAMTA2, CANT1, CAPN3,
CAPZA2, CARD11, CASK, CASP12, CASP8, CAVIN1, CAVIN2, CBLL1, CCDC141, CCDC62, CCN4, CCNF, CCNJ, CCR1, CCT6A, CD109, CD36, CD4, CD96, CDC42BPA, CDC5L, CDCA3, CDH11, CDH19, CDH23,
CDH24, CDH5, CDH8, CECR2, CENPO, CEP104, CEP250, CEP63, CERS3, CFAP100, CFH, CFTR, CHIT1, CHRNB2, CHST10, CHSY3, CIDEC, CIMAP1B, CIP2A, CLASP2, CLCN4, CLEC12A, CLEC3B, CLEC4F, CLK3,
CLTC, CMKLR1, CMKLR2, CMYA5, CNOT2, CNST, CNTN3, CNTN5, CNTN6, COBL, COG2, COL13A1, COL19A1, COL1A1, COL3A1, COL4A4, COL5A2, COL6A3, COL7A1, COL9A3, COLEC12, COX6C, CPAP, CPN1, CPNE7,
CR1L, CRAT, CRB2, CRYBG1, CSF1, CSF2RB, CSMD1, CSMD2, CSMD3, CSNK1A1L, CSPG4, CTCFL, CTNNA2, CTNNB1, CTSF, CTSL, CTTN, CUBN, CWC22, CYP1A1, CYP26C1, CYP27A1, CYP2S1, CYP4A11, CYTIP,
DALRD3, DAPK1, DAPL1, DAPP1, DARS1, DBF4B, DCAF12L1, DCAF6, DCDC1, DCHS1, DCLRE1A, DCX, DDIT3, DDIT4, DDX18, DDX60, DENND1C, DENND4A, DES, DGKH, DHRS7C, DISP3, DKC1, DLST, DMBT1,
DMD, DMKN, DMXL2, DNA2, DNAH1, DNAH10, DNAH2, DNAH6, DNAI3, DNAJB14, DNAJC13, DNAJC28, DNAJC5G, DNMT3A, DNMT3B, DOCK11, DOCK3, DOCK9, DOP1B, DPP10, DRC11, DRC4, DRC9, DROSHA, DSCAML1,
DSE, DSEL, DTNA, DUOX2, DUSP15, DUSP3, DUSP7, DUSP9, DVL3, DYNC2H1, DZIP1, E4F1, ECEL1, EDEM2, EEF1G, EFCAB6, EFCAB8, EIF2AK1, EIF2AK3, EIF3C, EIF3L, EIF4B, EIF4G2, ELAPOR1, ELF4,
ELFN1, EML5, ENOX1, ENOX2, ENPP3, ENTHD1, ENTPD2, ENTPD8, EP400P1, EPB41L4A, EPHA3, EPN2, EPS15L1, EPX, EPYC, ERC1, ERCC6, ERCC6L, ERGIC3, ERLIN1, ERV3-1, ESRRB, ESS2, EVA1A, EXO1,
EXOC1, EXOC5, EYA2, EYS, F8, FABP12, FAM131A, FAM131B, FAM13A, FAM151B, FAM186B, FANCG, FAR1, FARP2, FASN, FAT2, FAT3, FAT4, FBF1, FBH1, FBN1, FBN2, FBN3, FBXL5, FBXO40,
FBXW7, FCGBP, FCGR2A, FCGR2B, FCRL3, FER1L5, FGD6, FGF4, FHL5, FKBP8, FLI1, FLII, FLNA, FLRT2, FLT3, FMNL2, FMO6P, FMR1, FN1, FNIP1, FOXC2, FREM1, FRG1, FRMD3, FRMPD2,
FRMPD3, FRZB, FSD2, FTH1P19, FTO, FUNDC2P1, FZD10, FZD4, GABRB2, GABRQ, GALC, GALNT10, GALNT12, GARNL3, GARS1, GART, GATAD2B, GBF1, GBP1, GBP5, GCM1, GDAP1, GFM2, GFRA1, GIMAP1,
GINS2, GIT2, GLG1, GLI2, GLI3, GLTP, GOLGB1, GPR119, GPR137C, GPR160, GPR31, GPR63, GPRASP3, GPRC6A, GRID1, GRIK3, GRM1, GRM5, GRTP1, GSG1, GYS1, H2BC8, HAL, HAO1, HAP1,
HARS1, HAUS6, HAVCR2, HCK, HCRTR2, HDAC5, HDLBP, HEATR1, HECW1, HEMGN, HEPHL1, HEXA, HFM1, HGS, HIBADH, HIF1A, HIVEP3, HLA-C, HMCN1, HNRNPU, HOOK2, HOXB2, HPCAL1, HPN, HS6ST1,
HSD11B1, HSD17B12, HSD3B2, HSDL1, HSP90AA1, HTR2C, HTR3D, HTR4, HUWE1, HYDIN, IDE, IDS, IFI44, IFT172, IFT38, IGF2BP3, IGF2R, IGFN1, IGSF10, IGSF22, IHO1, IL16, IL20RA, IL26, IL5RA,
IL7, ILDR1, ILDR2, IMPA1, ING1, INHBA, INPP1, INPP4A, INPP5D, INTS6L, INTS8, IPO11, IPO8, IPPK, IQCF1, IQCH, IQGAP2, IQGAP3, IRS1, IRS2, ISCA1, ITCH, ITGA10, ITGA2B, ITGAD,
ITGAM, ITGAV, ITGB4, IZUMO1, JAK1, JMY, KANK1, KAT7, KCNA3, KCNF1, KCNH1, KCNH2, KCNH7, KCNK10, KCNN1, KCTD14, KCTD19, KEL, KIAA1210, KIAA1328, KIAA1671, KIDINS220, KIF1A, KIF20B, KIF23,
KIF4A, KIF6, KLF8, KLHDC10, KLHL6, KLK11, KLRC1, KMT2C, KNDC1, KRT13, KRT17, KRT6A, KRTAP10-12, KRTAP5-5, KSR1, KTN1, KYNU, LAMA2, LAMA5, LAMC1, LARP1B, LARS1, LCT, LDHAL6B, LDHC,
LEMD2, LGALS12, LGALS3BP, LGI3, LGR5, LHCGR, LIG1, LIN28B, LIPG, LMF1, LMTK2, LMX1A, LOXHD1, LPA, LPAR3, LPAR4, LPL, LRFN1, LRGUK, LRIG1, LRP1, LRP1B, LRP2, LRRC19, LRRC34,
LRRC7, LRRN1, LRRTM4, LTBP2, MACROD2, MAG, MAGEB2, MAGEB3, MAGEB4, MAGEC1, MAGEC2, MAGED1, MAGI2, MAGT1, MAK, MAMDC2, MAMLD1, MAN1C1, MAN2B1, MAP1A, MAP1B, MAP3K1, MAP3K13, MAP4K3, MAP7D2,
MAPK8, MAPRE2, MARS1, MAS1, MASP1, MATN3, MB21D2, MBD6, MBNL3, MBOAT1, MC3R, MCM7, MDH1, MDN1, MED12, MEGF11, MELK, MESP2, MFAP5, MFN1, MGAT3, MIA2, MICAL2, MICU2, MINK1,
MIOS, MKNK1, MKX, MMP13, MMP3, MORC1, MPDZ, MPP2, MPRIP, MRGPRX1, MRPL10, MRPS22, MRPS9, MS4A10, MS4A3, MS4A6E, MSH2, MSN, MST1R, MTERF1, MTHFD1L, MTHFR, MTMR4, MTMR7, MTNR1B,
MTPAP, MTR, MUC1, MUC16, MUC2, MUC4, MUCL3, MUSK, MVK, MYH2, MYO16, MYO18A, MYO3B, MYO5A, MYO5C, MYO7A, MYO7B, MYOC, MYOF, MYORG, MYPN, NALCN, NAMPTP1, NAV3, NBEA,
NBEAL1, NCAPD2, NCKAP5L, NCOR1, NDUFB1, NEB, NEK3, NEK5, NEXMIF, NF1, NFAT5, NFATC4, NFX1, NHS, NHSL2, NIN, NKRF, NLGN2, NLGN4X, NLRC3, NLRC5, NLRP11, NLRP12, NLRP2, NLRP3,
NLRP5, NLRX1, NME8, NME9, NOAZFP, NOP16, NOX3, NPAS2, NPC1L1, NPDC1, NPHS1, NR3C1, NR3C2, NR4A1, NR4A3, NR6A1, NRAP, NRG3, NRIP1, NRP2, NRXN1, NRXN2, NSUN2, NTRK3, NUB1,
NUBP2, NUP210, NUP210L, NUP214, NUP54, NXPE2, NXPE3, OLA1, OLFML1, OR10AD1, OR10G6, OR10Q1, OR10Z1, OR11H6, OR13D1, OR14I1, OR1A1, OR1J1, OR1N1, OR1S1, OR2AJ1, OR2G2, OR2G6, OR2L1P, OR2V2,
OR4C13, OR4C46, OR4N4, OR52K1, OR52K2, OR52N5, OR52R1, OR5D13, OR5H15, OR5T2, OR6M1, OR6P1, OR6S1, OR7A5, OR8D1, OR9A4, OR9I1, OSBPL3, OSBPL9, OSCP1, OSTF1, OTOGL, OTUD1, OTUD6A, PABPC3,
PAK2, PAK3, PALS2, PAPPA, PAPPA2, PARD3, PARG, PARM1, PCBP3, PCCB, PCDH11X, PCDH12, PCDH15, PCDHA10, PCDHA13, PCDHB14, PCDHGA6, PCNX1, PCSK5, PCYT1B, PDCD6IP, PDCL2, PDE11A, PDE2A, PDE6D,
PDE8A, PDGFRA, PDGFRB, PDZD7, PDZRN4, PEAK1, PECR, PEX11A, PEX5L, PFKP, PGAM2, PGBD3, PGLYRP1, PGLYRP3, PHF12, PHF20, PHF8, PHKA2, PHOX2B, PI4KB, PIGN, PIGQ, PIK3C2G, PJVK, PKD1,
PKD1L1, PKD1L2, PKD1L3, PKHD1L1, PKMYT1, PKN1, PKNOX2, PLAC1, PLB1, PLCB3, PLCE1, PLCG1, PLCL2, PLEKHF1, PLEKHG4, PLG, PLOD1, PLXNA4, PLXND1, PMS1, PNMA3, POGK, POLA1, POLA2, POLG2,
POLRMT, POM121, POTEI, POU2F3, PPAN, PPAN-P2RY11, PPEF2, PPHLN1, PPIC, PPP1R15B, PPP4R3B, PPP6R3, PPRC1, PRB1, PRELID3B, PRICKLE1, PRICKLE4, PRKACA, PRKCG, PRKN, PRMT3, PRPF40A, PRPH, PRSS12, PRUNE2,
PSG1, PSG2, PSMB6, PSME4, PTAR1, PTCH2, PTER, PTGER4, PTGFR, PTGIS, PTK2B, PTK6, PTPN12, PTPN18, PTPN21, PTPN3, PTPN7, PTPRM, PTPRN, PTPRR, PTPRZ1, PTX4, PUM3, PUS7, PWWP2B,
PXDNL, PYGM, QRSL1, RAB32, RAB34, RAD52, RAI14, RALYL, RANBP3, RAPGEF6, RAPH1, RB1, RBAK, RBL1, RBM46, RC3H2, RCC1L, RECQL4, REEP2, REG1B, RELN, RGS17, RGS3, RGS9, RHBDL3,
RHBG, RHOXF2, RIGI, RIMBP2, RIMKLA, RIMS2, RIPOR3, RMI2, RNF145, RNF17, RNF180, RNF214, RNPC3, ROBO4, ROR2, ROS1, RPAP1, RPE, RPGR, RPL12, RPL8, RPS15A, RPS23, RPS6KA2, RPS6KA6,
RRAGB, RSBN1, RTL3, RTL5, RTTN, RYR1, RYR2, S100A2, SACS, SBF2, SCAF8, SCAND3, SCLT1, SCML2, SCN10A, SCN3A, SCN9A, SCPEP1, SDK2, SEC16B, SEC24C, SEC63, SEL1L, SEL1L2, SELENOP,
SEMA3C, SEMA3E, SEMA6D, SEMG1, SENP7, SERPINA11, SERPINA12, SERPINA2, SERPINB3, SERPINB4, SERPINF1, SET, SETD1A, SFMBT2, SFXN4, SGCA, SGIP1, SH2D1A, SH2D5, SHC4, SHCBP1, SHOX2, SHPRH, SHROOM4, SIGLEC1,
SIGLEC12, SIGLEC5, SIGLEC6, SIGLEC7, SIN3A, SIN3B, SIX1, SKIL, SKP2, SLC12A3, SLC12A4, SLC12A8, SLC13A1, SLC16A14, SLC17A3, SLC17A5, SLC22A12, SLC22A16, SLC26A11, SLC26A2, SLC26A9, SLC30A9, SLC34A2, SLC35D2, SLC35E1,
SLC38A12, SLC43A1, SLC4A2, SLC4A3, SLC5A10, SLC5A5, SLC5A7, SLC6A13, SLC7A3, SLC9A4, SLCO1A2, SLCO5A1, SLCO6A1, SLF1, SLF2, SLFN11, SLFN12L, SLITRK2, SLU7, SMAD1, SMC3, SMCR8, SMURF2, SNTG2, SNX12,
SNX19, SORCS1, SOS1, SOX3, SPACA7, SPARC, SPARCL1, SPART, SPATA19, SPATA21, SPATA22, SPATA31D1, SPATA31D4, SPCS2, SPEF2, SPINK5, SPMIP8, SPRED1, SPRY1, SPTBN4, SPTBN5, SRCIN1, SREBF1, SRGAP3, SRL,
SRPX2, SS18L1, SSBP2, SSC5D, SSX1, ST6GALNAC4, ST8SIA1, ST8SIA2, STARD8, STK11IP, STK39, STOM, STXBP5, SULF1, SUN5, SV2C, SVOPL, SWAP70, SYCE1L, SYN1, SYNE1, SYNPO2, SYT15, SYT5, TACR1,
TAF1B, TAF1L, TAGLN2, TAOK2, TAPBPL, TARS1, TBC1D23, TBC1D9, TBX22, TBXA2R, TCERG1, TCERG1L, TCF4, TCF7L2, TCOF1, TDRD1, TEAD2, TECTA, TENM1, TENM2, TERF1, TESPA1, TET1, TET3, TEX15,
TFAP2C, TFDP3, TFE3, TFPI2, TG, THADA, THAP12, THOC2, THSD7A, TINAG, TIPRL, TJP2, TLN2, TLX1, TMCC2, TMEM109, TMEM115, TMEM117, TMEM128, TMEM130, TMEM132A, TMEM17, TMEM185A, TMEM214, TMEM41A,
TMOD2, TMPRSS13, TMPRSS15, TNFRSF1B, TNFRSF6B, TNFSF10, TNNC1, TNNI3K, TNS3, TOGARAM1, TOP1, TP53, TPCN1, TPCN2, TPD52L2, TPRN, TPSD1, TRAF3, TRAF3IP2, TRDN, TRIM42, TRIM47, TRIM48, TRIM49, TRIM55,
TRIM66, TRIM69, TRIO, TRPM6, TRPS1, TRPV5, TRRAP, TSHZ2, TSPYL6, TSR1, TTC24, TTC7A, TTK, TTLL5, TTN, TTPAL, TUBB1, TUBB7P, TUBE1, TULP4, TXLNB, UBE2O, UBL7, UBQLNL, UBR5,
UBXN4, UBXN6, UCK2, UGT3A2, ULK1, UMOD, UNC5D, UNC79, UNC80, USF3, USH1C, USH2A, USP28, USP32, USP38, USP5, USP50, USP6, UTP4, UTRN, VANGL1, VIM, VKORC1L1, VLDLR, VMO1,
VPS13A, VPS13C, VPS39, VSNL1, VWA3B, VWCE, WAPL, WAS, WASF1, WDFY4, WDHD1, WDPCP, WDR3, WDR33, WDR49, WDR86, WDR87, WFDC13, WIF1, WNK2, WNT10B, WWC3, XIRP1, XIRP2, XPO6,
XPO7, ZBP1, ZBTB17, ZBTB2, ZC3H3, ZC3H7B, ZC3HC1, ZCCHC7, ZDBF2, ZEB2, ZER1, ZFHX4, ZFP1, ZFP64, ZGPAT, ZMIZ1, ZMYND19, ZNF100, ZNF135, ZNF174, ZNF184, ZNF20, ZNF208, ZNF225, ZNF275,
ZNF292, ZNF324, ZNF341, ZNF343, ZNF345, ZNF404, ZNF462, ZNF470, ZNF507, ZNF516, ZNF525, ZNF540, ZNF541, ZNF546, ZNF563, ZNF574, ZNF577, ZNF585A, ZNF585B, ZNF592, ZNF594, ZNF605, ZNF627, ZNF644, ZNF646,
ZNF654, ZNF667, ZNF671, ZNF691, ZNF713, ZNF730, ZNF732, ZNF746, ZNF786, ZNF804A, ZNF813, ZNF831, ZNF839, ZNF880, ZNF91, ZNRD2, ZPR1, ZRANB1, ZSCAN1, ZSCAN4, ZZEF1
